GO term: positive regulation of corticotropin-releasing hormone secretion
Species: Bos taurus
Database: Gene Ontology annotations
Description: Any process that activates or increases the frequency, rate or extent of the regulated release of corticotropin-releasing hormone from a cell.
Identifier: GO:0051466
Synonyms: positive regulation of corticotropin-releasing factor secretion; positive regulation of CRF secretion; positive regulation of CRH secretion; up regulation of corticotropin-releasing hormone secretion; up-regulation of corticotropin-releasing hormone secretion; upregulation of corticotropin-releasing hormone secretion
Parent terms: is a regulation of corticotropin-releasing hormone secretion; is a positive regulation of peptide hormone secretion
Regulates: positively regulates corticotropin-releasing hormone secretion
Aspect: biological process
Evidence codes: IEA electronic annotation

Genes annotated directly (1):
- TNFSF11 (TNF superfamily member 11): involved in, IEA
